Gene list: 15459216-TableA2c
Species: Homo sapiens
Database: Harmonizome dataset GeneSigDB Published Gene Signatures
Study: PMID:15459216
Link: http://genesigdb.org/genesigdb/signaturedetail.jsp?signatureId=15459216-TableA2c
Set type: PubMedID
Association: gene-PubMedID associations by PubMedID of publication reporting gene signature
Measurement: association by data aggregation

Genes (26):
AHR APBB2 ATM BIRC2 CASP1 CNR1 CSPG5 CTSK DDX10 DMXL2 FUT8 GLRA2 GRK3 GSN H2BC12 HS3ST1 LPCAT1 PABPC4 PCSK7 PICALM PPP2R1B PRKCE SIK3 SLC4A7 TCEAL4
UBE4A
